# dexamfetamine

Organism: Rattus norvegicus
Source: DrugCentral

Targets (18):
- Slc6a3 (solute carrier family 6 member 3): pIC50 5.31; transporter
- Htr1a (5-hydroxytryptamine receptor 1A): pKd 5.35; gpcr
- Htr5b (5-hydroxytryptamine (serotonin) receptor 5B): pKd 5.35; gpcr
- Htr1b (5-hydroxytryptamine receptor 1B): pKd 5.35; gpcr
- Htr5a (5-hydroxytryptamine receptor 5A): pKd 5.35; gpcr
- Htr6 (5-hydroxytryptamine receptor 6): pKd 5.35; gpcr
- Htr1d (5-hydroxytryptamine receptor 1D): pKd 5.35; gpcr
- Maoa (monoamine oxidase A): pKi 4.91; enzyme
- Htr2a (5-hydroxytryptamine receptor 2A): pKd 5.35; gpcr
- Htr3a (5-hydroxytryptamine receptor 3A): pKd 5.35; gpcr
- Htr7 (5-hydroxytryptamine receptor 7): pKd 5.35; gpcr
- Slc6a4 (solute carrier family 6 member 4): pEC50 5.75; transporter
- Taar1 (trace-amine-associated receptor 1): pEC50 7.25; gpcr
- Htr2c (5-hydroxytryptamine receptor 2C): pKd 5.35; gpcr
- Htr4 (5-hydroxytryptamine receptor 4): pKd 5.35; gpcr
- Htr2b (5-hydroxytryptamine receptor 2B): pKd 5.35; gpcr
- Htr3b (5-hydroxytryptamine receptor 3B): pKd 5.35; gpcr
- Htr1f (5-hydroxytryptamine receptor 1F): pKd 5.35; gpcr
